# Vasopressin Regulates Renal Water Homeostasis Via Aquaporins

Organism: Homo sapiens
Source: Enrichr library Reactome Pathways 2024
Set type: genes taking part in a curated pathway
Resource: https://reactome.org/download-data

Genes (43):
ADCY1, ADCY2, ADCY3, ADCY4, ADCY5, ADCY6, ADCY7, ADCY8, ADCY9, AQP1, AQP2, AQP3, AQP4, AVP, AVPR2, GNAS, GNB1, GNB2, GNB3, GNB4, GNB5, GNG10, GNG11, GNG12, GNG13,
GNG2, GNG3, GNG4, GNG5, GNG7, GNG8, GNGT1, GNGT2, MYO5B, PRKACA, PRKACB, PRKACG, PRKAR1A, PRKAR1B, PRKAR2A, PRKAR2B, RAB11A, RAB11FIP2
